Factor: Rbf (Retinoblastoma-family protein)
Species: Drosophila melanogaster
Database: ChIP-Atlas target genes
Method: ChIP-seq peaks within 1 kb of the transcription start site, averaged over public experiments; at most 1,000 genes are listed

Genes ranked by mean peak score (1000):
CG12581, ctrip, CG14837, CG12115, CG12057, Nepl8, alpha-Man-IIb, ORY, Hr78, JYalpha, InR, dpr16, mtgo, CG8034, CG32813, CG10418, CG8861, Os-C, CD98hc, CG43066, vig, Cortactin, AnxB9, ush, CG6420,
CG14244, CG33170, CG33169, CG3808, r-l, dmrt93B, pHCl-1, CSN7, PIG-H, mtd, GstS1, Drp1, SNF4Agamma, Tmem131, ATPCL, rgr, Lnpk, Atox1, CG31886, LanB2, CycA, Ets97D, Syx7, Alp1, Frq2,
CG43861, nanos, CG11779, CG5114, Ubi-p5E, CG5065, PolE1, lectin-22C, Su(dx), CG11737, CG33523, shps, CG3505, CG14990, CG3407, CG2656, CG14610, mad2, CG9630, apt, CG30184, eIF3d1, GILT2, bun, Mapmodulin,
Ero1L, Atx2, fne, Cks30A, mthl2, TM9SF3, Nhe3, CG32473, tej, Trc8, Sar1, Doa, CG33203, hpo, CG15120, CAHbeta, CG7546, plx, Rab23, CG9018, ACXD, CG9922, Nadk2, Rtnl1, CG10600,
disco-r, mei-38, Rab27, CG4502, Gint3, CG42306, CG5455, Snp, CG44249, Rad51D, Plc21C, CG8046, Tbce, cert, CG42806, form3, Cpr65Ec, bs, jar, RhoGEF3, Dbp73D, CG14721, Sgt1, CG8611, CG30467,
Rnf146, Zmynd8, vers, Dpm3, PIG-Wb, Gk2, cib, Ssadh, CG4627, AQP, Idh, CG5532, CG11300, qtc, Rpn11, Lk, CG34039, borr, Fancm, Poc1, kuz, B4, Nnk, CG3760, CG30427,
Cyp4g15, tex, CG30195, CG2852, AdipoR, Axs, ea, CG6236, Nf1, CG5039, CG4730, CG3744, CG31381, CG11089, pippin, Pgant4, bab1, TfIIFbeta, esc, cyp33, CG34194, Galphai, CG12236, Vha16-5, CG12299,
Ir60e, Dscam4, CG13585, CG31457, Gbeta76C, CG8765, cn, CycB3, CanB2, unc-5, CG31729, Glys, Ogdh, Cirl, CG8642, zf30C, Hacl, SCAP, unc-119, Lrch, CLIP-190, CG12730, CG8366, PolE2, CG5592,
bam, CG10565, Tango5, DCTN5-p25, ced-6, aurA, Camta, CG3281, CG32409, CG13970, CG8204, jing, Septin4, RYBP, CG8745, CG4678, msps, LRP1, CG5013, CG14757, Cpr, Usp10, Tsp97E, Cubn2, CG14130,
tral, sti, gdl-ORF39, gdl, Z600, Past1, CG17698, Sfp26Ad, Gpdh1, Cln3, CG3793, pzg, CG12974, CG9590, CG30059, CG2875, AstA-R1, CG3091, nmdyn-D7, CG31636, Ube4A, CG18278, her, Trpgamma, Hsp83,
Cyt-c-p, CG14965, CG1354, Obp47b, CG7741, Sln, S2P, RpL7-like, P5CDh1, JhI-21, CG43190, CG34164, CG14563, Pka-C3, GXIVsPLA2, CG43659, Art7, AMPKalpha, CG43367, FANCI, PolA1, CG13748, AMPdeam, Mst36Fa, CG31751,
mamo, Phs, Nsf2, Ent1, CG7945, CG33986, tapas, CG11334, CG11333, cal1, MCU, CG13088, CG2218, CG15533, Ubc4, Nlg4, wcd, egg, Lcp9, CG3594, CG15710, CG11700, TTLL4B, botv, CG15117,
Act42A, Sce, Jasper, CG15528, Polr2M, CG5250, bchs, dao, ZnT35C, shg, cpa, Ptp52F, Lis-1, betaCOP, FBXO11, Tsen15, CG5653, CG5021, CG2162, Abd-B, dup, SRPK, PpV, Dolk, Mul1,
Mgat1, CG43308, Itpr, GstE14, CG4679, CG13458, CG11123, Drat, Cyt-b5, Pex2, EMC7, CG8399, IleRS-m, Uba1, CG3662, Lnk, CG31373, CG31278, Kpc1, CG42542, CG12024, Nthl1, Pfdn5, CG17746, Spt-I,
GLaz, CG33557, Dna2, CG1637, ScsbetaA, bc10, Cdk4, CG34288, CG12499, wts, krimp, dj-1beta, CG3631, msl-1, HemK1, CG10336, CG7276, CG7275, p53, beta4GalNAcTA, CG34313, CG32832, CG31743, Tsr1, fray,
CG7694, Wee1, Rae1, sub, Ppcs, CG10931, Ask1, Nuak, red, SrpRbeta, CG6511, CG32022, CG30103, Gr63a, CG8858, Lamtor4, CG11342, CG6999, CCT2, Sse, SmF, Sod2, CG9799, CG14657, Arp53D,
sbm, Vml, CG7650, Grp170, JMJD7, Fit1, CG14995, CG10738, CASK, Rh4, CG9951, lute, Nup93-2, HSPC300, Ctr1B, Ctl1, Coq2, CaBP1, CG3817, CG3163, Usp15-31, Ns3, yellow-f2, CheB93a, CG7488,
CG30020, CG17249, Bro, Spred, LTV1, BEAF-32, Mccc1, Acf, stck, Yif1, Rilpl, CG6425, crim, CG12391, oaf, Slh, Nup62, CG7997, CG14715, tor, babo, Tom7, Glyp, CG8229, CG4259,
CG33199, CG1941, PGAP5, stil, RpL30, Ak6, Smg6, Lk6, Pa1, CG34200, hng2, ari-1, CG9839, CG43229, mdy, CG6325, SmD3, Oda, CCDC53, pyx, Wdr81, IFT52, COX5B, CG33229, Lac,
Hsdl2, Ipk1, Dso2, CG3225, xmas, baz, NAT1, Cont, Lamtor1, Pmvk, Ndc80, CG32772, BthD, Spc105R, Mesh1, Dci, ben, RanBPM, mthl14, E(bx), Fmr1, REPTOR, CycY, inc, Rint1,
RhoGEF4, Or9a, Neb-cGP, CG9663, CG8461, CG3277, CG14795, CG12123, phu, app, Reg-2, RecQ4, Boh2, CG32100, CG16779, CG10853, eIF4G2, Mfap1, CG6845, CG33111, ssp3, TM9SF4, Dgat2, CG14182, Npc2e,
Fancl, Synj, Pi3K21B, Paip2, Nuf2, Claspin, Ctps, CG11279, CG13084, CG10195, plu, RpS18, PCNA, CG8908, CG6726, CG17110, CG14252, CG10947, jigr1, Rfx, Drsl1, CG5447, ACOX1, CG14969, Ptp61F,
CG6791, CG4554, aux, CG31516, Phm, Pask, RpS4, Orc1, Nrg, Gmap, rempA, msl-3, mahj, Tspo, Rbf, PTP-ER, BBS1, CG3556, CG12702, bel, Spn, Hydr2, CG1896, Tbca, phtf,
Orai, hlk, Orc3, FLASH, CG42336, CG34315, CG11396, l(2)k01209, cnk, RpL37-1, mora, sni, Trxr1, Lcp3, Lcp2, CG14434, row, robo1, p24-1, a6, CG5359, mthl7, Uxs, Stat92E, Camp,
CG18766, rump, RpS29, CG6729, Smg5, CG30389, Ance, thr, Klp61F, eIF2A, CG32318, CG32091, CG10254, CG10428, Pym, MAGE, Hen1, Prim2, CG9107, CG14903, TAF1B, Invadolysin, CG42759, Nct, CG7006,
CG4610, kto, feo, CLS, CG42512, CG32573, Gdap2, CG32679, CG2794, CG17841, CG15706, CG15701, uncNacbeta, Aatf, nonA-l, Magi, CG9406, CG33777, CG31388, Tango9, Gli, CG42544, Mtmr6, tun, tef,
RpS19b, Prx3, CG5854, Pgant3, Hou, sqh, dtn, blp, bark, Rcd2, CG5478, santa-maria, angel, TRAM, Yod1, CG16989, CG15213, ncd, mia, ca, aft, Tsen54, SerT, PIG-Z, PolQ,
CG45069, CG2924, CG14712, Prtl99C, GramD1B, CG42697, CG42592, CG14646, CG10927, Atg16, sel, magu, gammaCOP, dgt1, Klp68D, EMRE, sky, CG6878, CG43739, CG11403, Atf-2, Reck, CG2694, CG2685, regucalcin,
Ufc1, CrebB, CG8389, CG1492, Sulf1, Sf3a1, Pfdn1, Irc, CG9150, CG31688, mRpS7, dnd, Cdk1, CG6678, CG5290, psq, ps, U3-55K, CG6695, CG31125, orb2, egh, Sac1, Psf1, GNBP3,
CG43783, svr, strat, sicily, mtsh, Vps4, Sec8, CG7772, CG4622, Bmcp, CG11444, key, Mnn1, Dad, CG8089, CG7544, Rtf1, RpS5b, Polr1B, CSN6, CPT2, CG32767, lmgB, lmgA, Ptp99A,
Hexim, CG17834, tok, Opbp, Nep7, CG4951, CG13630, CG11007, kdn, Rassf, Itgbn, CenB1A, COX4, CG42238, pelo, hoip, coro, Pka-C1, Pen, Nmdmc, Mst85C, Hsp60A, Hpr1, CG9471, CG46303,
CG34404, Raf, CG8405, CG7483, CG11698, CG11694, Aldh-III, trbd, nrv2, fz4, dmt, P5CDh2, Npc2b, CG34148, CG15824, Ypel, Atg14, ATPsyndelta, sli, br, CG34386, pasi2, Tsp42Ef, HipHop, CG14073,
Aduk, ftz-f1, CG9515, ATPsynB, uri, prel, Tg, Mcm7, Glyat, Cdc2rk, CG13955, CG12920, CG1983, CG15530, CG11596, omd, lectin-24Db, flfl, Yip1d1, Tbcc, Sbf, dgt5, Roc2, CG8545, CG7824,
CG11791, Buffy, sip1, cmet, cana, Pi4KIIalpha, Corin, CG7137, CG1598, CG14671, CG12746, CG11149, CG7272, CG3625, CG11562, mRpL22, if, aus, mRpL38, gig, cutlet, Phf7, PIG-O, Opa1, Hira,
CG9752, CG9577, Arms, CG31955, CG31928, CG11674, fra, Fas1, Ccdc114, dachs, CheA29a, CG4849, CG31253, CG31131, CG17141, mrj, ari-2, Zip99C, Mco4, Dlish, CG7798, Srx, CG34133, CG32264, CG31898,
CG10934, aurB, Stam, CG13192, Vps51, Myo31DF, CG7841, CG6094, CG5608, CG11141, CG11127, Ack-like, pic, CSN4, CG8726, CG7966, CG15561, rhea, pbl, Fign, CG8837, CG8281, CG8249, CG7800, stol,
not, bora, Tango10, Acox3, CG3308, drongo, OXA1L, NtR, GM130, Rif1, Pmi, PGRP-LD, Myt1, Kyat, CG17065, tws, sff, Vps15, PPP4R2r, Lerp, IntS12, PolA2, CG8420, CG31064, CG2887,
CG10561, AGO2, Helz, CG8010, rogdi, cyc, CG7878, AIMP2, Top3alpha, MICU3, CG42495, CG11788, CG10444, wkd, btn, arm, Efa6, CG10492, insb, Snx16, Rcc1, Ptpmeg2, Ppt2, DppIII, COX7AL,
PNKP, CG8093, CG4984, CG4975, CG31229, CG2493, Acsf2, CG11808, CG5886, CG14545, RNaseX25, su(w[a]), Trx2, Plekhm1, timeout, CG8230, CG34308, lds, Usp1, Regnase-1, Meltrin, LPCAT, Hsp110, CG6230, Nadk1a,
CG31957, CG1582, CG15208, CG10445, Abca3, Sap30, His3.3A, CG9609, CG14036, raptor, Nep1, Dlip3, CG8679, Gar1, CG34396, ApepP, Fdx1, pr, neb, Zasp66, GAPsec, Nadk1b, CG2767, CG11052, CG10232
